GO term: ABC-type heme transporter activity
Species: Canis lupus familiaris
Database: Gene Ontology annotations
Description: Catalysis of the reaction: ATP + H2O + heme(in) = ADP + phosphate + heme(out).
Identifier: GO:0015439
Synonyms: ATP-dependent heme transmembrane transporter activity; haem-transporting ATPase activity; heme-transporting ATPase activity
Parent terms: is a heme transmembrane transporter activity; is a ABC-type transporter activity
Aspect: molecular function
Evidence codes: IBA biological aspect of ancestor; IEA electronic annotation

Genes annotated directly (1):
- ABCB6 (ATP binding cassette subfamily B member 6): enables, IEA; IBA
